Ctenomys australis: curated Gene Ontology annotations
Source: UniProt-GOA
Evidence codes: ISS sequence or structural similarity

mitochondrial inner membrane (cellular component, GO:0005743)
- MT-CYB (Cytochrome b): located in, ISS
